Organism: Mus musculus
Source: Rat Genome Database disease ontology annotations
Evidence codes: IAGP association of genotype and phenotype; ISO sequence orthology

Genes annotated directly (1):
- Prnp (prion protein): IAGP from MouseDO; ISO from OMIM; ISO from ClinVar PMID:10050890; 1 more

Disease: Gerstmann-Straussler-Scheinker syndrome
A prion disease characterized by adult onset of memory loss, dementia, ataxia, and pathologic deposition of amyloid-like plaques in the brain.
Identifier: DOID:4249
Synonyms: cerebellar ataxia, progressive dementia, and amyloid deposits in CNS; cerebral amyloidosis with spongiform encephalopathy; Gerstmann-Straussler disease; Gerstmann-Straussler diseases; Gerstmann-Straussler inherited spongiform encephalopathy; Gerstmann-Straussler-Scheinker disease
Parent terms: is a dementia; is a prion disease; is a Nervous System Heredodegenerative Disorders
